Organism: Homo sapiens
Source: Enrichr library Rummagene transcription factors
Set type: gene sets mined from supplementary tables of open-access papers
Resource: https://rummagene.com/

Genes (79):
- ACOT1 (acyl-CoA thioesterase 1)
- ACOT2 (acyl-CoA thioesterase 2)
- ADA (adenosine deaminase)
- ADCY3 (adenylate cyclase 3)
- ADCY9 (adenylate cyclase 9)
- ADGRG1 (adhesion G protein-coupled receptor G1)
- AEBP1 (AE binding protein 1)
- AGAP1 (ArfGAP with GTPase domain, ankyrin repeat and PH domain 1)
- AMFR (autocrine motility factor receptor)
- BST1 (bone marrow stromal cell antigen 1)
- CA12 (carbonic anhydrase 12)
- CACNB4 (calcium voltage-gated channel auxiliary subunit beta 4)
- CCN5 (cellular communication network factor 5)
- CES1 (carboxylesterase 1)
- CES1P1 (carboxylesterase 1 pseudogene 1)
- COL18A1 (collagen type XVIII alpha 1 chain)
- CRISPLD2 (cysteine rich secretory protein LCCL domain containing 2)
- CRYBB2 (crystallin beta B2)
- CX3CL1 (C-X3-C motif chemokine ligand 1)
- DDX17 (DEAD-box helicase 17)
- EFHD1 (EF-hand domain family member D1)
- EFNB2 (ephrin B2)
- EIF5A (eukaryotic translation initiation factor 5A)
- EIF5AL1 (eukaryotic translation initiation factor 5A like 1)
- ELN (elastin)
- EPB41L3 (erythrocyte membrane protein band 4.1 like 3)
- FEZ1 (fasciculation and elongation protein zeta 1)
- FGF9 (fibroblast growth factor 9)
- GCFC2 (GC-rich sequence DNA-binding factor 2)
- GFRA1 (GDNF family receptor alpha 1)
- GGT1 (gamma-glutamyltransferase 1)
- GGT2P (gamma-glutamyltransferase 2, pseudogene)
- GGT3P (gamma-glutamyltransferase 3 pseudogene)
- GGTLC1 (gamma-glutamyltransferase light chain 1)
- GGTLC2 (gamma-glutamyltransferase light chain 2)
- GGTLC3 (gamma-glutamyltransferase light chain family member 3)
- GSTM1 (glutathione S-transferase mu 1)
- GSTM2 (glutathione S-transferase mu 2)
- GSTM3 (glutathione S-transferase mu 3)
- GSTM4 (glutathione S-transferase mu 4)
- GSTM5 (glutathione S-transferase mu 5)
- GSTT2 (glutathione S-transferase theta 2 (gene/pseudogene))
- GSTT2B (glutathione S-transferase theta 2B)
- HEY2 (hes related family bHLH transcription factor with YRPW motif 2)
- HSPA2 (heat shock protein family A (Hsp70) member 2)
- HSPB6 (heat shock protein family B (small) member 6)
- IGFBP3 (insulin like growth factor binding protein 3)
- IGFBP5 (insulin like growth factor binding protein 5)
- IL15 (interleukin 15)
- KCNK2 (potassium two pore domain channel subfamily K member 2)
- LTBP1 (latent transforming growth factor beta binding protein 1)
- LUZP2 (leucine zipper protein 2)
- MICAL1 (microtubule associated monooxygenase, calponin and LIM domain containing 1)
- MID1 (midline 1)
- MSX1 (msh homeobox 1)
- MTUS1 (microtubule associated scaffold protein 1)
- MYLK (myosin light chain kinase)
- NFIB (nuclear factor I B)
- NLGN1 (neuroligin 1)
- NPR3 (natriuretic peptide receptor 3)
- NQO2 (N-ribosyldihydronicotinamide:quinone dehydrogenase 2)
- PDE4DIP (phosphodiesterase 4D interacting protein)
- PLA2G4C (phospholipase A2 group IVC)
- PPP1R12B (protein phosphatase 1 regulatory subunit 12B)
- PSMB9 (proteasome 20S subunit beta 9)
- PSPH (phosphoserine phosphatase)
- PTK2 (protein tyrosine kinase 2)
- RAB3B (RAB3B, member RAS oncogene family)
- RGS5 (regulator of G protein signaling 5)
- RPP25 (ribonuclease P/MRP subunit p25)
- RUNX1T1 (RUNX1 partner transcriptional co-repressor 1)
- SF1 (splicing factor 1)
- SGCA (sarcoglycan alpha)
- SLC1A4 (solute carrier family 1 member 4)
- SLC38A4 (solute carrier family 38 member 4)
- SOS1 (SOS Ras/Rac guanine nucleotide exchange factor 1)
- SYDE1 (synapse defective Rho GTPase activating protein 1)
- TOX (thymocyte selection associated high mobility group box)
- ZFP36L2 (ZFP36 like 2 zinc finger CCCH-type)

Gene set: PMC2518525-pone.0002847.s004.xls-Increased AA Vs CA-Unnamed 1 TEAD1
Study: PMC2518525
